ZNF35 (Homo sapiens): relations recorded in MSigDB transcription factor motif sets

ZNF35 has its expression controlled by ELK1; ETS1; ETS2; GABPA; GABPB2; MEF2A.